regulation of oxidative stress-induced intrinsic apoptotic signaling pathway
Homo sapiens, Gene Ontology annotations

Any process that modulates the frequency, rate or extent of an oxidative stress-induced intrinsic apoptotic signaling pathway.

Identifier: GO:1902175
Synonyms: regulation of intrinsic apoptotic signaling pathway in response to oxidative stress
Parent terms: is a regulation of intrinsic apoptotic signaling pathway
Regulates: regulates intrinsic apoptotic signaling pathway in response to oxidative stress
Child terms with annotated genes: negative regulation of oxidative stress-induced intrinsic apoptotic signaling pathway (35); positive regulation of oxidative stress-induced intrinsic apoptotic signaling pathway (7); regulation of oxidative stress-induced neuron intrinsic apoptotic signaling pathway (23); regulation of intrinsic apoptotic signaling pathway in response to hydrogen peroxide (8)
Aspect: biological process
Evidence codes: IMP mutant phenotype

Genes annotated directly (2):
- P4HB (prolyl 4-hydroxylase subunit beta): involved in, IMP PMID:12095988
- UBQLN1 (ubiquilin 1): involved in, IMP PMID:12095988

Further genes annotated to more specific terms (46):
- HSPB1 (heat shock protein family B (small) member 1)
- HIF1A (hypoxia inducible factor 1 subunit alpha)
- PARP1 (poly(ADP-ribose) polymerase 1)
- NONO (non-POU domain containing octamer binding)
- TREM2 (triggering receptor expressed on myeloid cells 2)
- ADCY10 (adenylate cyclase 10)
- HTRA2 (HtrA serine peptidase 2)
- BAG5 (BAG cochaperone 5)
- CA3 (carbonic anhydrase 3)
- RACK1 (receptor for activated C kinase 1)
- PARK7 (Parkinsonism associated deglycase)
- MIR133A1 (microRNA 133a-1)
- INS (insulin)
- FBXO7 (F-box protein 7)
- CTNNB1 (catenin beta 1)
- PRNP (prion protein (Kanno blood group))
- MIR92A1 (microRNA 92a-1)
- MIR19A (microRNA 19a)
- PYCR1 (pyrroline-5-carboxylate reductase 1)
- NME5 (NME/NM23 family member 5)
- AKT1 (AKT serine/threonine kinase 1)
- MIR29B1 (microRNA 29b-1)
- MAPK7 (mitogen-activated protein kinase 7)
- PRODH (proline dehydrogenase 1)
- SOD1 (superoxide dismutase 1)
- PINK1 (PTEN induced kinase 1)
- FGF2 (fibroblast growth factor 2)
- SFPQ (splicing factor proline and glutamine rich)
- PPIA (peptidylprolyl isomerase A)
- GATA4 (GATA binding protein 4)
- PRKN (parkin RBR E3 ubiquitin protein ligase)
- SIRT1 (sirtuin 1)
- MCL1 (MCL1 apoptosis regulator, BCL2 family member)
- FZD1 (frizzled class receptor 1)
- TRAP1 (TNF receptor associated protein 1)
- VNN1 (vanin 1)
- NFE2L2 (NFE2 like bZIP transcription factor 2)
- SOD2 (superoxide dismutase 2)
- FBXW7 (F-box and WD repeat domain containing 7)
- MMP2 (matrix metallopeptidase 2)
- MIR195 (microRNA 195)
- WNT1 (Wnt family member 1)
- ATF4 (activating transcription factor 4)
- NOL3 (nucleolar protein 3)
- FYN (FYN proto-oncogene, Src family tyrosine kinase)
- IL10 (interleukin 10)
